Organism: Homo sapiens
Source: miEAA, miRTarBase mature

microRNAs (43):
hsa-miR-608, hsa-miR-4271, hsa-miR-4725-3p, hsa-miR-146b-3p, hsa-miR-92a-2-5p, hsa-miR-6715a-3p, hsa-miR-4651, hsa-miR-3972, hsa-miR-548g-3p, hsa-miR-5006-5p, hsa-miR-6737-5p, hsa-miR-4529-5p, hsa-miR-1202, hsa-miR-3923, hsa-miR-139-5p, hsa-miR-6780b-5p, hsa-miR-3618, hsa-miR-6799-3p, hsa-miR-6715b-3p, hsa-miR-4725-5p, hsa-miR-181d-3p, hsa-miR-649, hsa-miR-6819-5p, hsa-miR-6782-5p, hsa-miR-7973,
hsa-miR-491-5p, hsa-miR-7108-5p, hsa-miR-6766-5p, hsa-miR-4664-5p, hsa-miR-342-5p, hsa-miR-6808-3p, hsa-miR-3173-5p, hsa-miR-548av-3p, hsa-miR-874-3p, hsa-miR-7976, hsa-miR-137-3p, hsa-miR-6890-5p, hsa-miR-663b, hsa-miR-6747-5p, hsa-miR-6812-5p, hsa-miR-3187-3p, hsa-miR-6756-5p, hsa-miR-2110

microRNA set: 2022-03-09 00:00:00
